parasite
Homo sapiens, Harmonizome dataset GeneRIF Biological Term Annotations

Set type: biological term
Association: gene-biological term associations from literature-supported statements describing functions of genes
Measurement: association by literature curation

Genes (59):
SLC4A1, LGALS3, DSG1, IFNAR1, ICAM1, FPR2, APOE, TSPYL2, VEGFA, MIF, G6PD, ABCA4, IL12B, GNAS, CLCN2, FCER2, TP53, CTLA4, TLR2, CASP1, HBA2, PYCARD, TLR9, ADRB2, CD40,
LMNA, SCARB1, DEFA1, EGFR, TNF, RNASE3, UHRF1, HBB, CXCL8, CSNK1A1, IL1B, IFNG, INS, IL10, IL33, HBA1, IL4, AHCY, ACTR2, CCL2, BIRC5, CR1, ARG1, GZMB, IL6,
ABCC1, TNFRSF18, C1QA, BSG, GSR, ACTR3, COL2A1, CTSB, GYPB
